Set: GOBP_REGULATION_OF_LEUKOCYTE_PROLIFERATION
Species: Homo sapiens
Database: MSigDB 2026.2.Hs, GO biological process
Description: regulation of leukocyte proliferation
Exact source: GO:0070663

Members (221):
FADD, GPNMB, LILRB2, RC3H1, MEF2C, LILRB1, CD40LG, IKZF3, VTCN1, GPR183, MIR21, TNFSF4, MNDA, AIF1, TNFRSF13B, IL33, IL2, CDKN2A, SPN, HLA-DPA1, IL2RG, PNP, CSF2, CD38, IHH,
CD300A, IL2RB, HLA-A, CLECL1, TNFSF8, PRKAR1A, CSF1, CD6, TMIGD2, SLAMF1, NFATC2, NCK2, TCF3, LYN, IL27, CD4, TACR1, IL12B, IL18, CD24, PRLR, SHH, IRF1, VSIG4, IL10,
IGF1, FOXP3, HHLA2, GLMN, LGALS9C, GNRH1, IL12RB1, IGF2, JAK2, TFRC, IL1B, PHF7, IL15, TAC1, NMB, LILRB4, IL23A, CEBPB, DLG5, GREM1, GAL, IL13, IL1A, CLCF1, FCGR3A,
PTK2, SLC7A1, EPO, LGALS3, LST1, PRNP, IRS2, CCL5, GSTP1, MAPK1, CD3E, IL4I1, PTPN11, IL4, CTLA4, ICOSLG, NR5A2, AGER, ANXA1, FOXJ1, HMGB1, PPP3CA, IL27RA, CD70, MIR185,
LGALS9B, FGF10, LAPTM5, HLA-DRB1, MAPK8IP1, IL21, XCL1, EBI3, PLA2G2D, ZBTB7B, CR1, ARG1, IL6, FLT3LG, VCAM1, RAC2, TYK2, CRTAM, CD74, SH3RF1, IL2RA, SCRIB, SASH3, SOX11, ARG2,
IGFBP2, TLR9, HLA-DMB, HHEX, HAVCR2, BST2, TNFSF13, LEP, CCDC88B, IL12RB2, CD1D, RIPOR2, ZP3, VAV3, PLA2G2A, CD46, TNFRSF4, FCRL3, TNFAIP3, FCGR2B, RASAL3, BTLA, BCL2, TNFRSF21, TRAF6,
TNFRSF14, IL23R, HLA-E, OCSTAMP, TARM1, CHRNB2, CSF1R, NCK1, HLA-DPB1, TNFSF18, CD276, AHR, BMP4, LGALS9, CD22, PTPN22, TNFSF9, MPL, TYROBP, MZB1, PDCD1LG2, ATM, CD55, TWSG1, ZP4,
MIR181C, MIR181B1, PLA2G2F, IL12A, BTK, IL34, CD209, CLC, CSF2RB, MIR30B, TNFRSF13C, PYCARD, NCKAP1L, CD81, CD274, RIPK3, CRP, NMBR, CCL8, IL5, MAPK3, IL7, CCR2, IL5RA, ENPP3,
VSIR, EPHB2, TNFSF13B, SDC4, CCL19, BTN2A2, TIRAP, IL6ST, SLC4A2, TNFRSF1B, TGFBR2, PLA2G5, HLA-G, TMEM131L, ZNF335, CSF2RA, BMI1, MIF, CD320, CD28, PTPRC
